Organism: Homo sapiens
Source: ChEA3 tissue library, lung
Content: genes co-expressed with the factor in samples of this tissue

Co-expressed genes (300):
TRIM72, ZNF268, GPLD1, LGI1, RBM22P2, CNR2, PDZD7, SLC4A1, PGBD4, MYH7B, ZNF333, MARVELD3, ZNF483, CDKL1, CACNA1A, PCDHGB6, NEK8, LLNLF-187D8.1, ZNF891, MOGAT3, ZNF419, MTHFD2P1, ZNF66, EMX2, DPP6,
NPFFR1, AMER3, PPARA, GPALPP1, ANKS4B, ZNF527, KLLN, TTC39C, SUZ12P1, FAM76A, ICA1L, SPATA17, CICP27, ALG14, BPNT1, PCDHB1, RHD, ZNF506, AC000367.1, SFI1, SLC26A4, LRRC4C, RPLP0P2, ZNF285, RP11-484L7.1,
CACNA1E, RP11-503N18.5, EFCAB11, RP1-34L19.1, KCNJ3, NPAS3, RND2, CRPPA, SLC36A2, ZSWIM1, FBXO48, SLC25A48, PRKN, SCUBE1, ZNF284, C3orf70, PDE11A, TCEANC2, LYPD4, RP5-994D16.11, DNASE1, PPIL6, FEM1A, SULT1A1, XKR4,
SPMIP5, AFMID, CELF4, AC091493.1, BROX, ZNF578, EFR3B, RSKR, ZNF280B, SLC25A45, SERAC1, MYO15A, ZNF546, SCLY, GPR83, RBFOX3, CFAP251, FOXP2, MDGA2, ZNF26, RPS3AP46, ZNF570, AP1M1, CSF2RA, SLC30A7,
KCNMB1, PPM1N, RP11-111M22.2, TCEANC, SYCP3, GDPGP1, GPR35, LRRC37A, HMGN1P14, ARID3A, SIX3, SYT12, ZNF70, NOX4, TIPE1, RPS2P45, RSRC1, NOG, ZDHHC15, COMMD4, RAD52, RNFT2, TAF8, MIGA1, ZNF414,
GCM1, IBA57, CRX, CELF5, SLC29A4, PCNX2, HTATSF1P1, RP11-451G4.2, ZNF557, KLHL30, AP3B2, COL19A1, KB-1980E6.2, FBXL17, BCDIN3D, FGF12, NKAP, TRIM41, ENPP1, NIFKP4, PIGX, MMS22L, KXD1, HNRNPA1P54, ZNF969P,
PIAS2, XPNPEP3, ZNF426, GRIN2A, CNGB1, NUGGC, PEX26, ZNF200, DPF3, KIN, AC002429.5, ZNF321P, TRMT9B, SLC15A1, SLC25A16, CCNDBP1, SCRG1, AC083899.1, CA5A, SLITRK5, PPIAL4G, LRRC19, CHST6, DAAM1, YIPF4,
USF1, FUT2, ZNF778, ZNF850, NR6A1, ANKS1B, ADNP, IL5RA, ARIH1, ZNF793, RP11-820K3.2, STK31, GSTO2, HNRNPA1P40, FAM124A, ZNF836, SLC35F1, INTS6, SDC3, SLC17A8, ZNF286B, ACSL6, U2AF1L4, GPATCH2, CYCSP35,
CTD-2062F14.2, WIPF3, CPEB1, TUBGCP4, SLC3A1, SLC2A4, TIMM50, PRCP, NAALADL2, HINFP, CADPS, MS4A10, ZNG1E, PLAG1, MOBP, ASGR1, SLC24A4, GABPB2, OPRK1, ZBTB8B, KIAA1210, CCNC, LRRC2, ZNF652, RP11-334E6.2,
MAS1, ABHD18, DR1, RRN3P3, ACVR2B, MORN3, DSTNP1, SPATA4, DNAL1, RP11-229P13.2, NANOG, FAM234B, ZNF100, SLC16A10, METTL16, VPS53, DCUN1D3, SRGAP1, DAW1, ZBTB25, BTBD9, PLD5, SSH1, HSP90AB7P, ACSF3,
ZNF383, GRM3, AC074141.3, TOX4, HOMER2, RNF150, PTGIR, RP11-93O17.2, GABBR2, ZNF382, ZNF568, ZNF843, CAMK2B, ZNF785, NOL9, COMP, TRIM59, FANCD2, UBTFL11, TLCD2, HYKK, FBXL20, ABC7-42418200C9.1, SHROOM1, RP11-324H7.1,
ACVR2A, RP11-551L14.4, ZNF431, RP11-113I24.1, CFAP107, KSR2, TNFRSF13C, ZNF556, MTO1, GCNT4, PEAK3, ZFP14, POU5F1B, RASGRP3, PLEKHA3, TCF23, FGF18, GPM6B, ZNF492, RPS6KA5, MEMO1, ZNF713, ZNHIT1, NTNG1, LPIN3

Transcription factor: ZNF320 (zinc finger protein 320)
